Organism: Homo sapiens
Source: Human Phenotype Ontology gene annotations

Genes with this phenotype in their diseases (51):
- IPO8 (importin 8): VISS syndrome (OMIM:619472, 3/3)
- ARPC5 (actin related protein 2/3 complex subunit 5): immunodeficiency 113 with autoimmunity and autoinflammation (OMIM:620565, 1/2)
- ADAM17 (ADAM metallopeptidase domain 17): inflammatory skin and bowel disease, neonatal, 1 (OMIM:614328, 2/2)
- DOCK8 (dedicator of cytokinesis 8): combined immunodeficiency due to DOCK8 deficiency (OMIM:243700, 10/11); Combined immunodeficiency due to DOCK8 deficiency (ORPHA:217390, very frequent)
- IKBKG (inhibitor of nuclear factor kappa B kinase regulatory subunit gamma): Hypohidrotic ectodermal dysplasia with immunodeficiency (ORPHA:98813, occasional)
- COPZ1 (coat protein complex I subunit zeta 1): severe congenital neutropenia 12 (OMIM:621439, 1/2)
- IL21 (interleukin 21): IL21-related infantile inflammatory bowel disease (OMIM:615767, 1/1)
- CARD9 (caspase recruitment domain family member 9): predisposition to invasive fungal disease due to CARD9 deficiency (OMIM:212050, 4/4)
- KRT74 (keratin 74): Hypotrichosis simplex of the scalp (ORPHA:90368, occasional)
- GPC3 (glypican 3): Simpson-Golabi-Behmel syndrome (ORPHA:373, very frequent)
- IL6R (interleukin 6 receptor): hyper-IgE recurrent infection syndrome 5, autosomal recessive (OMIM:618944, 2/2)
- FASLG (Fas ligand): Autoimmune lymphoproliferative syndrome (ORPHA:3261, occasional)
- ZNF341 (zinc finger protein 341): hyper-IgE recurrent infection syndrome 3, autosomal recessive (OMIM:618282, 6/7)
- CARD11 (caspase recruitment domain family member 11): immunodeficiency 11b with atopic dermatitis (OMIM:617638, 5/7)
- SLC19A1 (solute carrier family 19 member 1): immunodeficiency 114 (OMIM:620603, 1/2)
- TGFB1 (transforming growth factor beta 1): inflammatory bowel disease, immunodeficiency, and encephalopathy (OMIM:618213, 1/3)
- NFKBIA (NFKB inhibitor alpha): Hypohidrotic ectodermal dysplasia with immunodeficiency (ORPHA:98813, occasional)
- ADA (adenosine deaminase): T-B-NK- severe combined immunodeficiency due to adenosine deaminase deficiency (ORPHA:277, frequent); severe combined immunodeficiency, autosomal recessive, T cell-negative, B cell-negative, NK cell-negative, due to adenosine deaminase deficiency (OMIM:102700)
- CDSN (corneodesmosin): Hypotrichosis simplex of the scalp (ORPHA:90368, occasional); peeling skin syndrome 1 (OMIM:270300, 2/2)
- STAT3 (signal transducer and activator of transcription 3): hyper-IgE recurrent infection syndrome 1, autosomal dominant (OMIM:147060, 99/105); Autosomal dominant hyper-IgE syndrome due to STAT3 deficiency (ORPHA:2314, very frequent)
- CD247 (CD247 molecule): immunodeficiency 25 (OMIM:610163, 1/1)
- STAT5B (signal transducer and activator of transcription 5B): growth hormone insensitivity syndrome with immune dysregulation 2, autosomal dominant (OMIM:618985, 8/9)
- PGM3 (phosphoglucomutase 3): PGM3-CDG (ORPHA:443811, frequent); immunodeficiency 23 (OMIM:615816, 9/9)
- KRT9 (keratin 9): epidermolytic palmoplantar keratoderma, 1 (OMIM:144200)
- RAG2 (recombination activating 2): Omenn syndrome (OMIM:603554, 3/3)
- DOCK11 (dedicator of cytokinesis 11): autoinflammatory disease, multisystem, with immune dysregulation, X-linked (OMIM:301109, 1/3)
- SPINK5 (serine peptidase inhibitor Kazal type 5): Netherton syndrome (OMIM:256500, 64/68); Netherton syndrome (ORPHA:634, very frequent)
- NSMCE3 (NSE3 component of SMC5/6 complex): lung disease, immunodeficiency, and chromosome breakage syndrome; (OMIM:617241, 1/3)
- WAS (WASP actin nucleation promoting factor): Wiskott-Aldrich syndrome (OMIM:301000, 9/10); thrombocytopenia 1 (OMIM:313900)
- NCKAP1L (NCK associated protein 1 like): immunodeficiency 72 with autoinflammation (OMIM:618982, 3/5)
- EXTL3 (exostosin like glycosyltransferase 3): Skeletal dysplasia-T-cell immunodeficiency-developmental delay syndrome (ORPHA:508533, occasional)
- POLD3 (DNA polymerase delta 3, accessory subunit): immunodeficiency 122 (OMIM:620869, 1/1)
- CASP10 (caspase 10): Autoimmune lymphoproliferative syndrome (ORPHA:3261, occasional)
- STAT6 (signal transducer and activator of transcription 6): hyper-IgE syndrome 6, autosomal dominant, with recurrent infections (OMIM:620532)
- IRAK4 (interleukin 1 receptor associated kinase 4): immunodeficiency 67 (OMIM:607676, 2/3)
- TRAF3 (TNF receptor associated factor 3): immunodeficiency 132B (OMIM:621096, 1/5)
- DCLRE1C (DNA cross-link repair 1C): Omenn syndrome (OMIM:603554, 3/3); severe combined immunodeficiency due to DCLRE1C deficiency (OMIM:602450, 1/1)
- CARD10 (caspase recruitment domain family member 10): immunodeficiency 89 and autoimmunity (OMIM:619632, 1/2)
- IL2RA (interleukin 2 receptor subunit alpha): immunodeficiency due to CD25 deficiency (OMIM:606367, 1/1)
- TYK2 (tyrosine kinase 2): immunodeficiency 35 (OMIM:611521)
- FOXP3 (forkhead box P3): immune dysregulation-polyendocrinopathy-enteropathy-X-linked syndrome (OMIM:304790, 102/111); Immune dysregulation-polyendocrinopathy-enteropathy-X-linked syndrome (ORPHA:37042, frequent)
- FAS (Fas cell surface death receptor): Autoimmune lymphoproliferative syndrome (ORPHA:3261, occasional)
- RAG1 (recombination activating 1): Omenn syndrome (OMIM:603554, 3/3)
- EGFR (epidermal growth factor receptor): inflammatory skin and bowel disease, neonatal, 2 (OMIM:616069, 1/1)
- DSG1 (desmoglein 1): severe dermatitis-multiple allergies-metabolic wasting syndrome (OMIM:615508, 3/3)
- MAN2B2 (mannosidase alpha class 2B member 2): Congenital disorder of glycosylation, type 1EE (OMIM:621140, 1/1)
- IL7R (interleukin 7 receptor): T-B+NK+ severe combined immunodeficiency due to IL-7Ralpha deficiency (ORPHA:169154, occasional)
- GPC4 (glypican 4): Simpson-Golabi-Behmel syndrome (ORPHA:373, very frequent)
- IKZF2 (IKAROS family zinc finger 2): ICHAD syndrome (OMIM:621234, 1/1)
- COL7A1 (collagen type VII alpha 1 chain): Dystrophic epidermolysis bullosa pruriginosa (ORPHA:89843, very rare)
- IL6ST (interleukin 6 cytokine family signal transducer): hyper-IgE recurrent infection syndrome 4A, autosomal dominant (OMIM:619752, 11/11); hyper-IgE recurrent infection syndrome 4, autosomal recessive (OMIM:618523, 1/1)

Further genes annotated to more specific terms (1):
- ITGAV (integrin subunit alpha V)

Phenotype: Increased circulating IgE concentration
An abnormally increased overall level of immunoglobulin E in blood.
Identifier: HP:0003212
Synonyms: Elevated immunoglobulin E; Elevated serum IgE; High immunoglobulin E; Increased circulating IgE level
Parent terms: is a Increased circulating immunoglobulin concentration; is a Abnormal circulating IgE concentration
Child terms with annotated genes: Monoclonal elevated circulating IgE concentration (1); Polyclonal elevated circulating IgE concentration (1)
